POU3F4 (POU class 3 homeobox 4)
Homo sapiens, ChEA3 tissue library, circulatory

Content: genes co-expressed with the factor in samples of this tissue

Co-expressed genes (300):
MUC7, RP11-249L12.1, ADGRF2P, RP11-578F21.4, GOLGA6L2, GRM2, AC114783.1, POU2AF1, RP11-404K5.2, C9orf152, KRT26, BORCS8, RP11-368M16.7, SALL4P2, RP11-844G16.1, WDR87, IGKV6-21, GABRA2, KCNJ6, RP11-321E2.2, IGLV6-57, FAM9A, TNFRSF13B, TARM1, GABRA1,
ADAP1, IGHD, HLA-V, PIPSL, ZNF585B, CFAP70, RBM47, KCNK6, AC013439.4, IGHJ6, MROH7, TRIM71, AC079248.1, CCER1, PPIAL4G, CH17-224D4.1, GOLGA2P9, PDP2, IGKV1-33, NUPR1, NDP, GABRA3, RP11-814E24.1, BTBD19, RP11-361M4.1,
AL121578.7, HLA-F, SBK1, DMRTC1, DMRTC1B, HMGB3P20, FGA, AC004019.10, TOX3, SRRM4, PDX1, SPRR3, GPRC5A, CT476828.20, CFAP65, DUX4L25, IGKJ5, SEPTIN7P2, SPATA31E2P, IGKV2D-24, OR4A6P, MUC5B, RP11-436M15.1, RP11-432M8.5, CTD-3187F8.6,
IGKV1-5, PNPT1P2, RP5-945F2.1, PPP1R26P3, OR5BR1P, RP13-347D8.7, RP11-93H10.1, VN1R53P, IGHV3-25, OR2H1, OR2W1, POU5F1P7, RP11-468N14.11, TRBV5-7, AC245015.1, GHC-1077H7.2, LINGO3, HOXB13, NOS2P4, CH17-212P11.5, TNR, RP1-292L20.2, CYP4F9P, HAUS8P1, OR11J2P,
RP1-197J16.2, RP11-529A4.16, RP13-24G8.2, SYF2P1, VN1R104P, FAM30C, SAGE2P, RP11-170L3.6, GOT2P1, TMEM78, KRTAP13-4, DUX4L19, ARRDC5, IGSF9, PPM1E, MAGEB18, USP17L9P, REG3A, TRBV7-4, RP11-501H19.2, OR6C65, BLK, FAM90A10, TRAJ45, ATP5PBP4,
CTD-2351A8.1, IGHV3-57, KRTAP5-6, MTND4LP20, PRAMEF15, PRAMEF26, RP11-363G10.3, RP13-644M16.4, UBQLN1P1, HMGB1P17, DUX4L18, OR4K6P, TXNL1P1, OR5I1, GPC2, SIX6, RP11-529O20.2, PRPS1P1, OR6N2, ZNF19, TRIM15, CR2, CTNNA2, CRNN, MTND6P10,
HSPE1P26, PEX12P1, TNRC18P3, MTND2P11, OR12D1, IGKV1D-12, ANTXRLP1, BANK1, AC009237.13, AC009237.5, AC130464.1, AC151960.1, IGKV3D-25, NR1H5P, OR14C36, OR2U1P, OR51H2P, PDCL2P1, RP11-323C15.1, RP11-432M8.20, RP11-529A4.9, OR6C66P, RP11-633G11.1, IGHV3-53, LARP1BP3,
SLC12A5, IGKV2-30, IGHJ3P, MS4A1, IGHV1-24, IFT81, MTND1P26, RP11-928F19.3, CYP11B1, CST8, TRAJ12, TMCO5B, NANOGP10, ACE3P, TRBV3-1, RP11-598D12.5, IGKV2D-28, USP17L22, AC144838.2, PGAM4P2, VN1R32P, CCDC182, PNMA5, AC115115.4, C12orf42,
DCANP1, PCYT1B, E2F4P1, GOLGA2, IGHV3-73, MTCYBP11, AC067945.3, TRGJP1, IGKJ4, IGHV3-15, AC000095.12, MUC2, RP11-405F3.2, IGKV2-29, ALB, NMNAT1P3, TRAV38-1, REG1A, SAGE4P, RP11-647P12.2, RPL31P54, PRAMEF5, RP11-737O24.3, HMGN1P8, PRR9,
RP11-505K1.1, CD19, TRAJ39, TRBV19, CNNM1, PLA2G2F, SMG1P7, MLECP1, AC009784.4, RP11-188P8.3, CSH1, RP5-1050K3.3, SLC5A12, CD300E, CNTNAP4, FRG2IP, TNRC18P2, REG1B, KRTAP24-1, GAD2, MUC6, AC009961.5, TTBK1, TRAJ19, KLK4,
RP11-1264N5.1, CH507-254M2.5, OR52E7P, PRKCB, REXO1L2P, FCN1, TRIM53BP, IGKJ2, RP11-702C7.2, MC2R, PABPC1P6, IGHG1, FAM90A13, AC073143.1, ACNATP, CTC-457E21.5, ELL2P4, GAGE12H, IGLV3-30, LLNLF-191E4.2, MTCO2P7, OR11Q1P, OR2AS2P, OR5T2, OR6D1P,
OR7E160P, RP1-253B10.2, RP11-104D21.2, RP11-291C6.1, RP11-419C19.3, RP11-432M8.16, RP11-715G15.2, RP13-34L8.8, RPL23AP54, SAA3P, SPRR1A, TRGV11, KIR2DL4, CH17-60O17.7, CDRT15P2, TRAV41, RP11-815I9.3, RP11-692E14.1, RP11-496I2.7, UBQLN4P2, HMGN1P9, CSMD1, BNIP3P2, TRAJ38, TRAJ13
